Gene list: TG(18:1(11Z)/22:2(13Z,16Z)/18:3(9Z,12Z,15Z))
Species: Homo sapiens
Database: Harmonizome dataset HMDB Metabolites of Enzymes
Link: http://www.hmdb.ca/metabolites/HMDB49506
Set type: metabolite
Association: protein-metabolite associations by manual literature curation
Measurement: association by literature curation

Genes (34):
MOGAT1, PLB1, MOGAT3, APOA1, LIPC, LIPG, MGLL, PNPLA4, CPT1B, LIPF, APOC3, CES1, CETP, PNPLA3, PNLIPRP2, LIPE, PNLIPRP1, DGAT2, LPL, CEL, APOE, CPT1A, MTTP, P4HB, DGAT1,
APOA5, PNLIP, APOB, LIPA, APOA4, CPT2, SLC27A1, MOGAT2, CD36
